GO term: regulation of tRNA methylation
Species: Mus musculus
Database: Gene Ontology annotations
Description: Any process that modulates the frequency, rate or extent of the chemical reactions and pathways involving tRNA methylation.
Identifier: GO:0110002
Parent terms: is a regulation of tRNA processing
Regulates: regulates tRNA methylation
Aspect: biological process
Evidence codes: IEA electronic annotation; ISO sequence orthology

Genes annotated directly (1):
- Akt1 (Akt serine/threonine kinase 1): involved in, IEA; ISO
